# type 1 orexin receptor binding

Organism: Xenopus tropicalis
Source: Gene Ontology annotations
Aspect: molecular function
Evidence codes: IBA biological aspect of ancestor

Binding to a type 1 orexin receptor.

Genes annotated directly (1):
- hcrt (hypocretin (orexin) neuropeptide precursor): enables, IBA

Identifier: GO:0031771
Synonyms: OX1 orexin receptor binding; type 1 hypocretin receptor binding
Parent terms: is a orexin receptor binding
